Disease: polycystic kidney disease 4
Species: Rattus norvegicus
Database: Rat Genome Database disease ontology annotations
Description: A autosomal recessive polycystic kidney disease that has material basis in mutation in the PKD4 gene.
Identifier: DOID:0080212
Synonyms: infantile polycystic kidney disease, type 1; infantile polycystic kidney disease, type I; PKD4; PKHD1; polycystic kidney and hepatic disease 1; polycystic kidney and hepatic disease 1 (autosomal recessive)
Parent terms: is a autosomal recessive polycystic kidney disease
Evidence codes: ISO sequence orthology; ISS sequence or structural similarity

Genes annotated directly (5):
- Pot1 (protection of telomeres 1): ISO from ClinVar PMID:25741868
- Shoc2 (SHOC2 leucine-rich repeat scaffold protein): ISO from ClinVar PMID:12110947
- Pkd1 (polycystin 1, transient receptor potential channel interacting): ISO from ClinVar PMID:25741868
- Pkhd1 (PKHD1 ciliary IPT domain containing fibrocystin/polyductin): ISO from OMIM; ISO from ClinVar PMID:11898128; ISS from MouseDO
- Dync2h1 (dynein cytoplasmic 2 heavy chain 1): ISO from ClinVar PMID:16199547
